Organism: Xenopus tropicalis
Source: Gene Ontology annotations
Aspect: biological process
Evidence codes: IBA biological aspect of ancestor; ISS sequence or structural similarity

Genes annotated directly (2):
- eif2s1 (eukaryotic translation initiation factor 2 subunit alpha): acts upstream of or within, ISS
- eif2ak4 (eukaryotic translation initiation factor 2 alpha kinase 4): involved in, IBA

GO term: negative regulation of translational initiation in response to stress
Any process that stops, prevents or reduces the rate of translation initiation as a result of a stimulus indicating the organism is under stress.
Identifier: GO:0032057
Synonyms: down regulation of translation initiation in response to stress; down-regulation of translation initiation in response to stress; downregulation of translation initiation in response to stress
Parent terms: is a negative regulation of translational initiation; part of response to stress
